GO term: polyamine catabolic process
Species: Aspergillus nidulans FGSC A4
Database: Gene Ontology annotations
Description: The chemical reactions and pathways resulting in the breakdown of polyamines, any organic compound containing two or more amino groups.
Identifier: GO:0006598
Synonyms: polyamine breakdown; polyamine catabolism; polyamine degradation
Parent terms: is a polyamine metabolic process; is a biogenic amine catabolic process
Aspect: biological process
Evidence codes: IBA biological aspect of ancestor

Genes annotated directly: involved in, IBA (4):
- ANIA_01689 (aldehyde dehydrogenase family protein)
- ANIA_04126 (uncharacterized protein)
- ANIA_06658 (putative flavin containing polyamine oxidase)
- ANIA_09034 (aldehyde dehydrogenase ALDH)
